Gene list: central nucleus of inferior colliculus
Species: Homo sapiens
Database: Harmonizome dataset Allen Brain Atlas Prenatal Human Brain Tissue Gene Expression Profiles
Set type: tissue
Association: gene-tissue associations by differential expression of gene across tissues
Measurement: gene expression by microarray

High expression (1637):
CT45A1, MOBP, GOLT1A, UQCR10, SHISA3, RDH12, IRX2-DT, TMEM176A, SLC46A2, LOC100129935, NDUFS3, MAG, SMPX, STX19, CT45A6, SLC25A5, CATSPERE, NDUFS8, COX8A, IMPG1, MRPL15, TMEM176B, R3HCC1, HDDC2, DHRS11,
SLC25A5P1, COXFA4, ENSA, PGAM1, UNC5B-AS1, NDUFA6, PRADC1, EMC7, IRX2, NDUFA8, IMP4, MBP, ISOC2, BOLA3, TYRP1, TEX36-AS1, NCBP2AS2, GLUL, LNP1, SLC7A8, IDI1, BAG1, NDUFA12, KCNN4, GNPTG,
WNT10A, ATP5MK, PRH2, COX5B, OGDHL, COX7B, AIFM3, PLCD4, MRPL34, ACSL6, PPP2CA, UQCR11, HSD17B6, COX6A1, CYC1, MYG1, KCNH2, NDST4, LTK, CLEC2L, TMEM38A, UQCRFS1, PVALB, SLC25A4, ABTB3,
UQCRHL, PGK1, MDH1, ZG16, MYOZ2, PGAM1P8, CST3, HAPLN4, CHADL, P2RX6P, TMEM205, TMX2, CST5, CCDC110, HMBS, RGS3, GJC2, SLC17A6, MPC1, IDH3A, PTPN20, STAG3, RILP, DCUN1D2, TF,
UQCRC1, LGI2, ZBTB8OSP1, SIX3, MKKS, MTFP1, MRPS15, SYT12, URB1-DT, GARIN5A, BTBD17, SNCB, IRX5, SLC6A6, NDUFB2, NDUFAB1, ARHGEF17, TUBG2, MOG, EVPLL, PPP1R16B, NDUFV2, ABHD17AP4, SCN2B, MTO1,
HS6ST2, CIDEC, IL23A, TFAP2D, FOXP2, GOT1, CIDECP1, KCNJ16, GPAT3, ACTR1B, RHBDL3, DOCK8-AS1, KRT16P2, ZBTB20-AS1, TNMD, CLDN15, CAPN3, RASSF5, PHKA1, MCHR1, UQCC2, RELL2, CAPN12, EXT1, SYNDIG1L,
LHX9, MRPL32, SDHB, UGT8, PRSS1, ERMN, LOC728327, ERMP1, LINC00207, LGALS13, MROH2A, TSLIG1, KCNC1, NDUFA9, MCEE, GPR143, CITED4, MRPS18B, BAK1, NDUFA2, LOC729164, NDUFB9, LOC126170, HIGD2A, DGLUCY,
NT5DC1, MTHFS, PPA2, NDUFS1, CPXM2, THEM4, PDHB, ARV1, DMKN, HCCS, LUZP1, GALT, NRN1, HS3ST2, TMEM70, AKR1B1, DDX1, SYNGR4, NRTN, ABHD17A, THY1, USP53, ANKRD7, IFFO1, SLC7A10,
RTL3, ABHD17AP3, SLC3A2, TMEM147, CRNDE, TPI1P2, FKBP2, ATP5F1B, RFLNA, LRRC39, PRSS3, ADAMTS4, PRH1, FAM86B3P, LPCAT4, FASTK, TRPT1, HAPLN2, NDUFAF8, LINC01346, COMMD10, RTCB, ATP5PD, COX7A2, SLC5A6,
COX4I1, EEF2KMT, KCNIP1, COX5A, PITPNA, FBXL21P, COX6B1, SCLY, HS6ST1, PDE6D, MICOS13, NSUN4, PSMG3, KRT222, AGMAT, ATG4D, UBE2F, DBX2, MAP6D1, NR1D2, PRSS3P2, SLC35A4, CHCHD10, SNTA1, IRX3,
SLC9A7, RPS19BP1, NEK7, STN1, SLC6A11, INSYN1, CASD1, HCG4, ABHD14A, NEXN, CDH18, AIRIM, FKBP3, ADSS1, CD320, MBNL2, PRR4, CD1C, PIP5KL1, LGALS16, CPLX1, SPMIP5, NDUFA13, CRABP1, THBS4,
UQCRC2, NIPAL4, MSMP, NENF, HLA-DPB1, KRT5, NDUFA1, RTN4, PLP1, SCN1A, SYNE4, LHPP, ASPSCR1, ANK1, COX17, NDUFB6, MRPL47, PDPR, UQCRH, TMEM141, VPS36, SLC13A5, RRAD, LINC00472, SLC25A13,
VDAC2, AVPI1, PTGDR2, CMC1, MEGF11, MRPL38, RITA1, NT5M, EN1, SGCD, BSPH1, MRPS12, NUDT22, KLHDC9, PPIAP31, GABRR1, MRPS25, FBXO3, ENPP6, HHATL, NCAM2, ITPRID2, GJD4, RNF121, PIP4P2,
SLC10A1, SDHD, DYRK4, HOXA7, SLC25A27, FABP4, MARCHF2, HSD17B12, CLCN2, CHRFAM7A, CCDC85A, NQO2, CACNA2D2, ALG11, ARL6IP5, NAA20, PNPLA8, KRTDAP, SCN7A, ALG14, PHYH, BCAS1, MGMT, TUBG1, SMIM3,
DHRS2, LOC727916, LINC00886, NAXE, ASMT, HLA-DPA1, COPS8, VKORC1L1, PFKM, STAT5A, GALNTL6, GPX4, MRPL21, TMEM126B, WDR12, DCD, ZNF835, LKAAEAR1, CHRNA7, MRPL12, ATP1B2, RWDD2B, LMO7DN, GLRX3, C6orf62,
TUBA4B, KTN1, SRPRA, CHRNA6, URM1, UNC80, FAM86C1P, PRCP, LOC149351, SELENOF, PTPRZ1, NEXN-AS1, ABCG4, MB, CATSPERB, PENK, NXPE2, TMEM138, CCDC158, SLC4A4, TXNL4A, CDRT15P3, MICOS10, EEIG1, GABRD,
GPR158, VPS25, CCDC160, KCNS2, ZNF385D, LYPLA2, ACACB, METTL21A, PPP2R5A, HDAC11, CLEC11A, TNNI2, TPTE2P3, SLC25A20, LOC729313, TLCD1, GAS2, CCNE1, DESI1, APOO, MANSC1, PIGP, ARL6IP4, ENG, UCHL5,
GRXCR1, ALKBH6, ZNF671, CIAO1, LANCL1, KCNJ2-AS1, ZDHHC2, SYCP1, ATP5F1E, ABHD17B, MAL, TSLIG3C, RINL, PDZD11, ATP8A1, SNX25, YIPF1, NGLY1, ACAN, GPC5, GBA3, CISD1, IL4, GADL1, NAPSA,
RGS8, AURKAIP1, DIPK1B, ATP5F1D, IRAG1-AS1, FBXO9, TXNDC11, PHYHIPL, LOC643997, MRPS9, ENPP2, ATP2B3, GABBR1, FKBP9P1, AUH, SMYD2, IL26, PCDH15, CCDC196, FAM89A, GLUD2, PPIAL4A, UQCRQ, NKX3-1, GLUD1,
CIITA, NDUFAF4, SIRT2, PIN1, GDPGP1, HLA-DRA, TMEM26, CKMT2, BSG, ANXA11, GHITM, NDUFS6, ARC, POU4F2, WDR27, TMEM230, C1D, GSTO1, MINAR1, NLRP14, ALK, CGRRF1, MMP1, SERPINB9P1, C1orf116,
PTGES2, ABHD11, CRYBA2, GKN1, VSTM1, IL1RAPL1, NOP10, IGSF8, FBXO16, ALDH3A1, TTC39A, KIZ, S100B, NPPB, CCDC106, ABCF3, ESRRG, SLC25A5-AS1, P2RX1, PIGS, ACOT11, LOC400684, CA4, KGD4, BTBD8,
RUNX3, PNPT1, TMEM144, GDF2, TRIM66, CX3CL1, PRKACA, ZNG1A, MRPL19, DCTN1-AS1, CNP, CA7, SNX17, ATP5F1A, RGS16, RRP36, PIN1P1, ZNF684, SCG5, IGSF9B, IRX6, DMP1, ZDHHC4, SNCG, TFRC,
MRPS28, LINC03124, SMIM12, GDPD1, SLIRP, LINC00654, NEFH, NDUFV3, PRSS2, SLC3A1, TMTC1, LINC01260, CHST7, GDE1, C20orf202, NIPAL3, TSPAN9, TESPA1, DSC1, PPP1R3D, CYP24A1, PKIB, HSBP1L1, TPMT, CEMIP,
SCAMP1-AS1, PLK5, SPX, SLC10A2, NKX6-2, DCXR, CFAP410, COMMD8, PYGM, NSF, PIGK, MECR, RWDD1, NDUFB4, SGTB, CPT1A, HACL2, GSTT1, AEN, ANKRD29, ALG3, COX11, C1QL1, MAGIX, ATP5MG,
HINT1, TUBA3C, RAB18, NDUFB3, SPINK6, UBE2W, SSNA1, NDRG2, UGT2B7, NDUFB8, PGP, RGS4, STK11, COMP, KIRREL3, FAM13B, NT5C3B, CRMA, ZNF165, HAGH, TPI1, LGALS2, PF4, ZNG1E, PWAR5,
ESX1, NDUFB10, GNG7, AP3S2, NOL7, COX7C, SHISA4, TM7SF3, ACO2, MARS2, SPCS1, CD74, EDNRB, EMC9, MRPL55, SERPINB10, RESP18, SLC39A12, PPARGC1A, ST3GAL5, AIFM1, UBTD1, PMCH, NR2F6, YPEL2,
CHRNB3, ESRP1, FBXO40, SLX9, PMCHL2, NECTIN2, MGST3, FRK, C17orf75, UGT2B28, ACOT13, GCAT, OR2T8, CHRNA3, CBX7, IKBKE, UBD, C18orf32, MAP4K2, CCDC150, CAMTA1, C9orf50, UBC, P2RX6, PRL,
PIPOX, MIR4435-2HG, OR14I1, MAPKAP1, FAM216A, MAGI3, UGT3A2, CORO6, ATP5PO, TRPC3, GABRA1, PER3, LOC100128398, MYRF, RXFP1, SFTPC, SHC4, SERPINE2, IGSF1, SCYL1, PLEKHJ1, BEST1, ZFAND2A, GNG3, FBXO30,
TRAPPC13, BDH1, ASS1, PCCA, GREB1, C2CD3, DLD, SLC25A32, NDUFV1, STRIP2, ABHD12, IL15, CRYBB2, CNTN6, SCP2, DNAJC25, ALDH8A1, MMD2, ZFP42, HIBADH, NDUFC1, FRMD7, SLC30A5, SLC12A5, COQ5,
OR2T33, THEM6, SEPTIN8, CNTN4, GBP1, WASH3P, COPS9, MTX2, MFGE8, HPR, SRARP, DDX11L5, PCDH7, VAV3, SNAP25, PSMD12, CCM2, IGFBP7, FKBP9, BBS7, HTR1D, RNF157, SLC25A12, PPIP5K1, TMEM222,
CCDC92, KLHL41, TMEM127, ACAA1, TMEM165, TTPA, PGCKA1, PTAR1, GCSH, PRELID1P1, CMYA5, BICDL2, NMU, ATP2A2, LRRC38, HTR4, ZNF790, FBP1, CRELD2, EFEMP1, LOC100289361, STIM1, TSPAN7, GIPC1, MRPL17,
CACNA2D1, SERPINB9, SLC25A19, PLOD1, WIPF1, PARM1, EML2, C3orf18, SPCS2, MPPE1, MT1H, TLN2, AP1B1, SPTSSB, ST8SIA6, MEIS3P1, RGS13, RASSF4, SVIP, ZNF221, FGF20, ERO1A, PRDM10-DT, RAPGEF5, NEURL2,
RND2, LGR6, C15orf61, NAPG, HAPLN1, AP4E1, ITIH6, TSPEAR, MAB21L1, ZNF641, CDH7, SPANXN4, SLC22A15, ZFAND1, MSMB, KMO, GYG2, SLC2A11, THOC5, STARD10, FCHSD1, CAPRIN2, PPIA, SAMM50, KCNK3,
RIMKLA, EMC2, CD99L2, CRYBB2P1, CYRIB, DNAH5, GABARAPL2, LITATS1, MZT1, ADPRHL1, SLC35F4, FHL5, LRRC36, RET, PPBPP2, ADIPOR1, TMEM208, HADHB, DAPL1, CPNE5, LOC441228, TOMM34, ZGRF1, ECI1, CLCN7,
CDH26, FAM86B1, AMPH, NDUFC2, FBXO34, NAP1L5, SPRR3, CNPY1, KLK13, CLDN14, TBC1D22B, C1DP3, MRO, KCNH5, GLS2, ATP5MF, GAL3ST1, KCNQ3, ERICH5, SLC4A11, SNX21, SGCZ, NPTN, ECH1, ATP10B,
ERLN, MRPS31, HSPE1, BTBD3, AZIN1, ECE2, HHIP-AS1, PNMA6A, FIBP, MT1F, CA8, ITLN1, DDIT3, PTPRC, HACD3, UROS, PSMF1, DR1, ATP6V0C, SNX22, UPP1, LOC442293, SELENOV, TAX1BP1, ANXA6,
TPTE, CLPSL2, ARHGEF4, PSMD8, BEND6, TVP23A, LRRC23, LRPAP1, TRMT2B, ATP13A2, RAB5IF, TMEM272, MSRB1, DEGS1, GABBR2, CMC2, CHDH, TBC1D22A, ATP5MC3, KRT25, DMAC2L, CLTA, RANGRF, CYCS, SLC25A18,
DNAJA2, RGS7BP, MAGED2, C6orf141, SLC25A33, MROH8, TMEM139, PPP3R2, ANGPTL4, C1orf53, PSMA3, SDF4, SEMA3G, SDR16C5, PNPO, EFCAB11, SLC17A8, GALNT9, CLCN5, BCAP31, SLC38A3, C1orf198, HS3ST1, TMEM106B, CD163L1,
GUK1, CISD3, ENPP5, CDH22, SLC9A8, CNIH1, HYAL3, LYPD5, MIA, RBCK1, MYBPHL, RBKS, SNRPN, CDS1, SEC14L2, KIFC2, ERMAP, CCDC47, PF4V1, CYP4F11, ATP5IF1, OMG, DNER, PDE4B, UBXN11,
CCDC51, ELOVL7, ELOC, COPS7A, SLCO1A2, RHOF, DYNLRB1, DNPH1, GCDH, CAMK2G, AP5S1, AHCYL2, BDNF-AS, CD40, PNMA3, TM2D1, GRHPR, NR0B1, MCF2, CLTB, KIF6, DNAJC27, NPPC, FXYD7, HSPA12A,
MRPL27, PWARSN, GATD3, FBXW5, C1orf122, ACSBG1, SERF1A, HBD, FAM227B, CACHD1, HSPA4L, NARS1, SIX4, GPN2, ASMTL, MYL12A, ZNF205-AS1, PRICKLE1, MITF, ZFHX4-AS1, IRX1, SMIM30, IGFBP2, LZTS3, DGCR6L,
HCFC1R1, PPP4R4, ABAT, HRC, EMC3, SDHAF3, SOD1, MPP1, FAM162A, RAB11FIP5, NFATC1, SBDSP1, SDHAP1, MTERF2, GPR62, TUBE1, SH3RF2, TM9SF2, PPIAL4G, SLC35B1, UBE3C, CYP2C18, CD81, ABCF1, MRPS14,
SNX3, ZNF823, TMT1A, ATP6V0D1, CHST5, SMOX, CCNDBP1, CYTOR, TMLHE, NDUFS7, UGT2B10, CDK5, MED8, NDUFB7, GNS, SUGCT, CCNA1, HLA-DMA, HAR1A, ANAPC16, DEXI, SHISA2, LOC148413, NPIPB8, PGM1,
TEX264, FGF9, TH, SLCO4A1, PTPRH, MRPS18C, PIGH, TRPM2, COX7A2L, VMP1, SLC71A3P, IAPP, SLC22A6, UQCRB, MTRF1L, STAC2, TMEM100, GPRASP1, DYNLT5, SAXO4, CARD10, FECH, STAR, NCF1C, EMB,
SLC22A4, DGKH, OR9Q1, MOB2, RALYL, LIPI, SULT1A4, ARL2, MDM4, CYP2J2, PTGS1, CCDC198, SOCS1, STMN3, SPEF2, CHST2, CNTNAP2, ALAS1, FA2H, SLC19A3, SYTL2, TMEM14B, LOXL2, SYT2, LOC729739,
NSUN5P1, PPBP, GYG1, CSAG1, PPP1R14A, PPT2, PTDSS2, SAXO5, NEK10, SNHG14, UQCC4, TANGO6, PLA2G4A, PLD3, LINC01116, LIN7B, TAC1, GPR88, CFAP36, ALDH4A1, LOC729973, GMPR2, PIGB, OSBPL1A, DOLK,
KLHL18, TSFM, TRIM55, ADGRF4, LIN52, HSPB8, TMEM163, GPRASP2, CLDN11, BTD, CREBL2, CHGA, PEPD, SALL2, IMPA1, TRAPPC2L, CYP19A1, IFI27L1, PNKD, NXPE3, SELENOO, SCAMP4, SULT1A2, GBP4, MAP7D2,
JDP2, MOCS2, LSM1, TRIM69, TRNT1, SEL1L3, OR4K1, OR6C2, ENHO, BTC, ZNF80, TPBG, TDH, PLPP6, ANO6, CLDN10, PDGFRL, TEKT5, PIGL, GSAP, AHI1, COPS2, TRHDE, BARHL1, DUSP6,
FDX2, DPAGT1, DNAJC16, COA6, SLC12A2, GLO1, RBPMS, SLCO2A1, TPD52L1, DDHD2, NPY, EGFL6, PLPP7, CLEC16A, FTH1P14, PARK7, NDUFAF5, SNRNP25, CDH19, NAPA, UBL3, NINJ2, IFFO2, LRRTM3, NOMO1,
PCP4, TMEM204, MT3, ZNF229, H4C3, APOOL, DLG1, CTAGE11P, PTCD2, NPFF, HLA-DQA2, FAM169A, MT1G, GPI, MYO18A, NAP1L2, SLC27A4, GNAT1, NCEH1, RCAN2, USP2, ALDH6A1, SPNS3, AMDHD2, TMT1B,
NICN1, NDUFAF3, LOC441052, SHFL, MRPL28, MTARC1, ERICH4, CDC50A, EMC8, SMAD7, SLC35G2, FAM20C, NAT14, DPP7, MROH5, TMEM14C, MAPK6, MICU3, NTN1, LMBRD1, EPAS1, SEC16B, HCN1, TAS1R1, LINC00626,
THAP10, UTRN, CHCHD4, SLC4A10, RASGRP3, NDUFB5, SDHAF4, B3GAT3, WWP2, CDYL2, LPP, SDHA, TPRG1, PCP4L1, PLEKHM1, HLA-L, VSNL1, YJEFN3, APOL3, SELENOK, PHACTR2, EFR3A, ENDOD1, MT1E, TMEM126A,
CFAP77, ARL1, AP5M1, BTBD9, CGN, RPUSD3, HMOX2, PPARGC1B, NPIPB5, CDNF, CNOT11, PTPN14, LYPD8, DDIT4L, ARF5, TMEM9B, MAF, DHRS7B, C5orf52, MGST2, CDC37L1, PLD5, SERF2, HCCAT5, RBBP7,
RCN3, SEL1L2, ATP8B1, GEMIN6, MANBAL, GBP5, ERICH2, AGPAT3, DPP8, SNTG1, STXBP6, ENTPD4, U2AF1L4, GSTO2, LINC00473, PTS, SRPRB, COX16, PKM, TOMM40, CORIN, PMPCA, TEX12, CAPZA1, SRGAP2C,
NBEA, DPY19L2P3, KAT2B, TP53AIP1, NWD1, SHROOM1, OSGIN2, NOP9, OAT, PRR29, TUSC2, HPRT1, LOC100128922, PPT1, AKAP3, NEU3, PCSK2, MIGA1, SLC39A8, DGCR6, ABCG1, SLC16A5, TAF7L, PDIA3, PLEKHB2,
MYL9, INKA2, SLC29A1, ALDOC, TMEM184C, PTCHD4, FABP6, RAB25, CADPS, PDK1, GLRB, CDS2, PIKFYVE, ACAD9, PON2, SLC2A1, ISCA2, VAPA, DNASE1L1, CARF, TFG, LUZP2, DEF6, RAB20, HTR1E,
LGI3, MALSU1, STAG3L4, RHBDD2, EPHX2, CFC1, CA5A, SPATA31G1, TSLP, MYOT, DCAF8L1, ALG13, MPDU1, SMIM24, SLC9D1, B4GALT6, NDUFS2, GATA3, KANK1, MDH1B, NLRP3, MRPS21, NUBP2, UNQ6494, ASIC2,
RORA, HSPA5, RNF13, TMEM114, EIF2B5, ELP4, TTC29, ITGAE, BCHE, ANKEF1, ALG1, DNAI7, JTB, SLC25A37, PSAP, CD302, DDX19A, PLPBP, TOM1L2, PTPMT1, TSPAN12, KCNE2, CCDC91, KIF9, FLVCR1-DT,
ANKRD39, SRA1, ACHE, LMCD1, MAPRE3, DTWD2, SIDT2, XBP1, MT1A, NABP2, RBBP5, PRSS30P, SETD9, TRMU, SDSL, AMACR, PLXDC1, RASL10B, MRPL2, SIRT3, CEND1, SYAP1, AGFG2, ZNF45, AP2M1,
PSMB6, TMEM59L, CGNL1, HIC1, SNHG20, CTSL3P, EHD2, PORCN, SOX14, PIGT, NDUFA3, GRK6, GLRX, BDNF, SLX9P1, TMEM63A, LRRC52, CKMT1A, ZNF837, L3MBTL2, LILRB1, TRIM6, PLPP3, ITGB1BP2, PREPL,
KANK4, MRPL14, NUDT15, MME, SLC25A48, TUBA4A, ESYT1, PRDX2, MKNK1, IPO11, CKB, DZIP1, ITM2C, TMEM9, ELOVL4, PEX2, CLTCL1, RARS2, PRORP, EDNRA, UBL5, STEAP3, MTCP1, PRDX5, ADGRB1,
SPRING1, CYB5A, CRYBA4, SLC15A2, MAP2K1, PTGR1, CYP4X1, LINC00471, MIEN1, ROGDI, CA10, ZNF793, SLC25A25, PGAP4, BDH2, TMEM235, GABRG2, ZNF326, SELENOW, PODNL1, CASQ2, DBNDD2, PDE6A, SHISAL2A, UQCRBP1,
FCAR, HAGHL, ST7-AS1, ACER3, MT1L, TUBGCP5, TSC22D4, UCMA, BCL3, TIMM10B, PARD6A, OR2L13, SLC16A6P1, NDUFAF1, SULT1A1, SNTB1, SLC50A1, ATP6V1C1, RIDA, DYSF, ATP5MC1, ZNF483, RPS6KA3, TSPAN3, ACTR3C,
GALNT12, MAP9, EEF1A1P9, APMAP, CHCHD2, LRRIQ3, PTGFRN, SHD, DEMA1, CACYBP, PMS2P9, KATNAL2, RASGRP2, LRRC37A17P, BPGM, LAMA4, AEBP2, GCK, COL20A1, MRPS24, GON7, SLC9A5, PLA2G7, SELENOI, CRISPLD1,
ALDOA, CCND1, DNAJC28, RCN2, CNTNAP1, SRI, ASRGL1, F13A1, TMTC3, CTSZ, PPIL1, ZFHX3, GLIS1, COA1, TTC21B, ZFHX4, AOC3, KBTBD8, LINC01558, DGKG, ZNG1F, PIK3IP1, FAM86DP, MUL1, CPT2,
LONP1, SLC7A3, CA11, TMEM267, CCNI, LOC100288798, ATAD1, OLFML2A, CMTR1, NDUFB1, LAPTM4B, RNF115
